# ESX1 (ESX homeobox 1)

Organism: Homo sapiens
Source: ChEA3 tissue library, fibroblast
Content: genes co-expressed with the factor in samples of this tissue

Co-expressed genes (300):
PRDM13, CA8, EN2, ZCCHC12, CA2, CDX2, CD207, HOXD13, E2F6P4, NKX2-4, RPS2, SMIM45, HS6ST2, BARHL2, GPR50, HEY1, NKX2-5, AMOT, RHOXF1P3, RP11-214N15.5, KRT8P5, RPS15AP9, SPINK2, PDX1, RPL34P33,
RP11-126D17.1, HMX1, LBX1, RP11-305L7.5, POU4F1, PGAM1P2, CYCSP48, PKMP4, RP11-538P18.1, SHISA8, RPS4X, NUP62CL, CTB-85P21.1, RADX, RP11-313E4.1, PKLR, PGK1P2, GAPDHP44, CTC-260E6.2, RP11-1029M24.1, AC006445.6, POTEKP, RP11-147K6.2, RP11-543B16.2, RPL36AP6,
RPS7P6, PTP4A1P2, GAPDHP29, AGTR2, HMGA1P6, RP11-44N17.1, RP11-229A12.2, RP11-252C24.2, RPS8P6, GNAI2P1, NUS1P4, RPL17P51, RP11-30K9.7, RP11-272G22.2, TBPL2, RP11-296A18.5, RP11-452K20.1, AC099535.4, RPSAP11, RPL39, RPSAP28, CYP4F9P, GAPDHP63, RP11-388B24.4, DPP3P1,
IRS4, RP11-104D3.2, TUBB8P6, RP4-580O19.2, ZNF768, RP11-343B5.1, RPL7P5, EEF1A1P24, GBX1, CTC-448F2.3, AC004854.5, AC068137.13, RPS15AP25, CA3, FCF1P6, RP11-8J9.5, SPDYC, DUSP9, RP11-204K16.1, RPS4XP21, RP11-28P17.3, RP11-536C10.11, ACTR3P3, RP6-24A23.6, VTA1P2,
AHCYP5, CNN2P10, MYL6P2, CTD-2313D3.1, SDC4P, TUBBP5, RP11-615I2.3, CKMT1B, SUMO1P1, DUSP15, EEF1A1P7, ALDOAP1, FTH1P5, RP4-803A2.1, PRKAR1AP1, HPRT1P2, CDC25A, RP11-369G6.2, PYGL, VDAC2P2, DADB-110M10.7, XXBAC-BPG32J3.19, HOXB9, TOMM20, SHC1P1,
EIF4A1P6, CSPG5, GPR27, PHB1P10, AC114755.4, HAPLN2, TCEA1P3, CTD-2122P11.1, FOXC1, CLEC4F, AC092573.2, ZNF703, LA16C-60G3.7, PARP1, RP11-307I14.2, COX5BP1, RPL17P20, SLAIN1, RPS4XP10, CTD-2538A21.1, RANP8, UBBP1, BTF3P9, GJA6P, PSMD8P1,
AF131215.1, RP11-672L10.5, CCT4P1, CDC7, NUP133, RNF138, PRR13P4, CYCSP33, CYP4F32P, RP11-77P16.1, PLS3, MAGEB2, RPS19P1, ASS1P6, FLT4, TRAV19, VDAC1P10, TUBB1P1, DHFR, PROK2, RPS4XP17, MAGEB18, BEX2, DNM1P33, NHLH2,
RAC3, RP11-215P8.1, RHOXF1P1, BCOR, RP11-416L21.2, IGLVIVOR22-1, OLIG2, EEF1A1P17, CBY2, AC009413.2, CKMT1A, RP11-467N20.7, DIPK1B, RPL4P4, OLIG1, TAS2R2, AP000936.1, FOXN4, BTF3P7, RP11-524L6.2, EEF1A1P15, SLC25A5P5, RPL36A, BLOC1S2P1, TUBB4BP7,
RBM11, SPANXN3, RPRD1A, CRYGD, EEF1G, ACTG1P17, HELT, MEMO1P3, ALDH5A1, RP11-451J24.1, CCDC117, HNRNPA3P2, ENTR1P2, NPM1P43, RPSA, EIF1P4, EXO1, RPS23P7, MZT1, WDR82P2, RAD23BP2, COQ8A, CSNK1E, RPSAP31, CEBPA,
RP11-560G2.2, GLO1, COX6CP16, LBR, AD000091.3, NRARP, KLHL4, TBCAP1, ZNF24, AK2, RPL12P21, LA16C-60H5.7, RP3-486I3.4, HDAC1, EEF1B2P2, BMP7, RACK1, FAM199X, HPCAL4, PGK1, RPL4, COCH, RHOXF1, RPL39P5, EMD,
MAZ, FOXRED2, HNRNPKP1, UBE2WP1, RP11-543E8.2, PPP1R14BP2, KRTAP19-1, CHTF8P1, TECRP2, CTB-52I2.4, TSC22D3, GALNT13, SERPINH1P1, ATP5MC2P1, ZNF711, GSTM3P1, DARS2, RP11-367O10.1, SLC44A5, RP11-364B14.3, PNMA8A, CTD-2350C19.5, CKB, RPL29, HMGN1,
SERBP1, AMBN, EEF1A1P5, CDT1, KHDRBS1, RPL41P2, LRATD2, NCBP2L, NBEAP3, SOWAHA, ZBTB33, RPL24, RP11-166J22.1, DDX6P1, NKRF, AHCYP2, HNRNPA1, LONRF3, MIEF1, RCC2P4, RP11-747H12.4, NUP205, ALX1, RPA2, MYO3A
